Organism: Homo sapiens
Source: DisGeNET, all sources
Class: Neoplastic Process

Score 0.3 or more (6):
- CDK4 (cyclin dependent kinase 4)
- MDM2 (MDM2 proto-oncogene)
- HMGA2 (high mobility group AT-hook 2)
- FASN (fatty acid synthase)
- NF1 (neurofibromin 1)
- YEATS4 (YEATS domain containing 4)

Score below 0.1, mostly text-mined (89):
- CDKN2A (cyclin dependent kinase inhibitor 2A)
- H3P10 (H3 histone pseudogene 10)
- TP53 (tumor protein p53)
- FRS2 (fibroblast growth factor receptor substrate 2)
- JUN (Jun proto-oncogene, AP-1 transcription factor subunit)
- STAT6 (signal transducer and activator of transcription 6)
- CD34 (CD34 molecule)
- FOXP1 (forkhead box P1)
- PARP1 (poly(ADP-ribose) polymerase 1)
- AFP (alpha fetoprotein)
- ALK (ALK receptor tyrosine kinase)
- STS (steroid sulfatase)
- CCND1 (cyclin D1)
- BRAF (B-Raf proto-oncogene, serine/threonine kinase)
- CALR (calreticulin)
- CD36 (CD36 molecule (CD36 blood group))
- CDKN2B (cyclin dependent kinase inhibitor 2B)
- CEBPA (CCAAT enhancer binding protein alpha)
- COL11A2 (collagen type XI alpha 2 chain)
- CSF3 (colony stimulating factor 3)
- CTNNB1 (catenin beta 1)
- DAXX (death domain associated protein)
- DDIT3 (DNA damage inducible transcript 3)
- DES (desmin)
- EPAS1 (endothelial PAS domain protein 1)
- ETV4 (ETS variant transcription factor 4)
- EWSR1 (EWS RNA binding protein 1)
- MLANA (melan-A)
- FOSB (FosB proto-oncogene, AP-1 transcription factor subunit)
- FUS (FUS DNA/RNA binding protein)
- HDAC1 (histone deacetylase 1)
- HDAC2 (histone deacetylase 2)
- HGF (hepatocyte growth factor)
- HTC2 (hypertrichosis 2 (generalized, congenital))
- IGF1 (insulin like growth factor 1)
- IGF1R (insulin like growth factor 1 receptor)
- IL6 (interleukin 6)
- MET (MET proto-oncogene, receptor tyrosine kinase)
- NAB2 (NGFI-A binding protein 2)
- ENPP2 (ectonucleotide pyrophosphatase/phosphodiesterase 2)
- PIK3CA (phosphatidylinositol-4,5-bisphosphate 3-kinase catalytic subunit alpha)
- PIK3CB (phosphatidylinositol-4,5-bisphosphate 3-kinase catalytic subunit beta)
- PIK3CD (phosphatidylinositol-4,5-bisphosphate 3-kinase catalytic subunit delta)
- PIK3CG (phosphatidylinositol-4,5-bisphosphate 3-kinase catalytic subunit gamma)
- PLIN1 (perilipin 1)
- PLK1 (polo like kinase 1)
- PSMD10 (proteasome 26S subunit, non-ATPase 10)
- PTEN (phosphatase and tensin homolog)
- RB1 (RB transcriptional corepressor 1)
- SDC1 (syndecan 1)
- SLC12A3 (solute carrier family 12 member 3)
- SMARCA4 (SWI/SNF related BAF chromatin remodeling complex subunit ATPase 4)
- SMARCB1 (SWI/SNF related BAF chromatin remodeling complex subunit B1)
- SSX2 (SSX family member 2)
- TAFAZZIN (tafazzin, phospholipid-lysophospholipid transacylase)
- TERT (telomerase reverse transcriptase)
- TFE3 (transcription factor binding to IGHM enhancer 3)
- TIMP1 (TIMP metallopeptidase inhibitor 1)
- TIMP4 (TIMP metallopeptidase inhibitor 4)
- TNF (tumor necrosis factor)
- LGR5 (leucine rich repeat containing G protein-coupled receptor 5)
- EED (embryonic ectoderm development)
- TNFRSF10B (TNF receptor superfamily member 10b)
- CLDN6 (claudin 6)
- KL (klotho)
- YAP1 (Yes1 associated transcriptional regulator)
- CHEK2 (checkpoint kinase 2)
- CBX3 (chromobox 3)
- CIC (capicua transcriptional repressor)
- CAMTA1 (calmodulin binding transcription activator 1)
- WWTR1 (WW domain containing transcription regulator 1)
- CD274 (CD274 molecule)
- UBASH3A (ubiquitin associated and SH3 domain containing A)
- BCOR (BCL6 corepressor)
- INTS13 (integrator complex subunit 13)
- NUP107 (nucleoporin 107)
- CTDSP1 (CTD small phosphatase 1)
- LRRC4 (leucine rich repeat containing 4)
- JAZF1 (JAZF zinc finger 1)
- MIR143 (microRNA 143)
- MIR155 (microRNA 155)
- MIR26A2 (microRNA 26a-2)
- SSX2B (SSX family member 2B)
- DUX4 (double homeobox 4)
- MIR1257 (microRNA 1257)
- MIR3613 (microRNA 3613)
- MIR4668 (microRNA 4668)
- DNM3OS (DNM3 opposite strand/antisense RNA)
- IRAIN (IGF1R antisense imprinted non-protein coding RNA)

Disease: Liposarcoma, Dedifferentiated
UMLS: C0205824
